Compound: PD226106
Species: Homo sapiens
Database: Probes & Drugs

Targets (8):
- ALDH1A1 (aldehyde dehydrogenase 1 family member A1): biochemical pActivity 5.05
- LMNA (lamin A/C): biochemical pActivity 4.6
- RORC (RAR related orphan receptor C): biochemical pActivity 4.7
- HPGD (15-hydroxyprostaglandin dehydrogenase): biochemical pActivity 4.55
- L3MBTL1 (L3MBTL histone methyl-lysine binding protein 1): biochemical pActivity 4.65
- FTL (ferritin light chain): biochemical pActivity 4.4
- HTT (huntingtin): biochemical pActivity 5.4
- MAPT (microtubule associated protein tau): biochemical pActivity 4.45
